Organism: Homo sapiens
Source: Enrichr library Rummagene kinases
Set type: gene sets mined from supplementary tables of open-access papers
Resource: https://rummagene.com/

Genes (62):
AKT2 AKT3 ALK ALMS1 APC ARID1A ARID1B ARID2 ASCL4 ASPM BRAF CDKN2A COL22A1 CRACD CREBBP CUL3 EGFR EP300 ERBB2 ERBB3 FGFR1 FGFR2 FGFR3 FMN2 FOXP1
FPR1 HRAS KEAP1 KIT KRAS MAP2K1 MET MGA NF1 NFE2L2 NOTCH1 NOTCH2 NOTCH3 NOTCH4 NRAS PDE4DIP PIK3CA PIK3R1 PTEN PTGFRN RASA1 RB1 RBL2 RBM10 RET
RGS7 SETD2 SMAD4 SMARCA4 STK11 TNFAIP3 TP53 TP73 TSC1 TSC2 U2AF1 XRN1

Gene list: PMC6462862-41388 2018 536 MOESM2 ESM.xlsx-Lung Cancer Driver Genes-AKT1 AKT1
Study: PMC6462862
